Regulon: RAP21 binding targets
Species: Arabidopsis thaliana
Database: Plant Cistrome DAP-seq (O'Malley et al. 2016)
Family: AP2EREBP
GEO sample: GSM1925124
Assay: DAP-seq on PCR-amplified, unmethylated leaf genomic DNA
Peaks: 2272
Target rule: peak summit from 1,000 bp upstream to 200 bp downstream of the gene start

Genes with a peak near their start (739):
3xHMG-box2, 4CL5, ABCB1, ABCB9, ABCG12, ABCG5, ABCI21, ABR1, ADS2, AFH1, AGF1, AHG1, AKRP, ALMT9, AMK2, AMR1, AMT1;3, ARAD2, ARIA, ARR3, AT1G01471, AT1G01810, AT1G01930, AT1G01940, AT1G02070,
AT1G02160, AT1G02380, AT1G02960, AT1G03520, AT1G04200, AT1G04670, AT1G04910, AT1G04930, AT1G04945, AT1G05860, AT1G06840, AT1G10090, AT1G11230, AT1G11640, AT1G11850, AT1G11930, AT1G12870, AT1G13930, AT1G14450, AT1G14590, AT1G14780, AT1G15825, AT1G15830, AT1G16840, AT1G18486,
AT1G18490, AT1G18680, AT1G19960, AT1G20967, AT1G21770, AT1G21790, AT1G22065, AT1G22720, AT1G22730, AT1G23830, AT1G24600, AT1G25320, AT1G25400, AT1G26660, AT1G27000, AT1G27135, AT1G27150, AT1G27880, AT1G29290, AT1G29720, AT1G30800, AT1G31150, AT1G31240, AT1G32290, AT1G32928,
AT1G33250, AT1G33265, AT1G36030, AT1G36095, AT1G36150, AT1G44085, AT1G47497, AT1G47530, AT1G48590, AT1G48750, AT1G50270, AT1G50450, AT1G50660, AT1G51410, AT1G54520, AT1G55040, AT1G55152, AT1G55160, AT1G55365, AT1G55630, AT1G56180, AT1G57550, AT1G60380, AT1G62330, AT1G63535,
AT1G63540, AT1G64618, AT1G65070, AT1G65080, AT1G66235, AT1G66870, AT1G68568, AT1G68580, AT1G68820, AT1G69080, AT1G70650, AT1G71280, AT1G71290, AT1G71370, AT1G71530, AT1G71850, AT1G72080, AT1G72090, AT1G72170, AT1G73750, AT1G75710, AT1G76020, AT1G76185, AT1G76640, AT1G76728,
AT1G76970, AT1G77680, AT1G77880, AT1G78040, AT1G78070, AT1G78760, AT1G78850, AT1G79540, AT1G80130, AT2G01010, AT2G01020, AT2G01021, AT2G01023, AT2G01422, AT2G01680, AT2G01740, AT2G02061, AT2G02780, AT2G04090, AT2G04100, AT2G05590, AT2G05812, AT2G08986, AT2G10602, AT2G11462,
AT2G13440, AT2G16990, AT2G18620, AT2G21690, AT2G21700, AT2G22270, AT2G23070, AT2G23672, AT2G24410, AT2G24560, AT2G25130, AT2G25697, AT2G28050, AT2G28720, AT2G31940, AT2G32070, AT2G32415, AT2G33300, AT2G33550, AT2G33690, AT2G33760, AT2G34300, AT2G34970, AT2G35540, AT2G35920,
AT2G37585, AT2G37980, AT2G38870, AT2G41600, AT2G41610, AT2G41760, AT2G42170, AT2G42270, AT2G42290, AT2G42300, AT2G42320, AT2G42520, AT2G43540, AT2G43550, AT2G43580, AT2G43760, AT2G44630, AT2G44640, AT2G45161, AT2G45620, AT2G45780, AT2G46120, AT2G46520, AT2G46535, AT2G47610,
AT3G01060, AT3G01210, AT3G02740, AT3G03270, AT3G03405, AT3G03410, AT3G03420, AT3G03847, AT3G03852, AT3G03890, AT3G06320, AT3G06770, AT3G07340, AT3G07870, AT3G07910, AT3G08630, AT3G09310, AT3G09440, AT3G09980, AT3G10060, AT3G10180, AT3G10190, AT3G10526, AT3G10986, AT3G11591,
AT3G12350, AT3G13175, AT3G13500, AT3G13594, AT3G13700, AT3G13840, AT3G14870, AT3G14890, AT3G15180, AT3G15251, AT3G15480, AT3G17130, AT3G17400, AT3G17640, AT3G17920, AT3G18282, AT3G18310, AT3G19274, AT3G19370, AT3G19500, AT3G19630, AT3G19920, AT3G19990, AT3G20390, AT3G21660,
AT3G21900, AT3G22180, AT3G23940, AT3G24516, AT3G24517, AT3G25060, AT3G25210, AT3G25990, AT3G26470, AT3G26610, AT3G27025, AT3G27120, AT3G28321, AT3G29240, AT3G32180, AT3G41761, AT3G41762, AT3G41768, AT3G42148, AT3G42150, AT3G42660, AT3G42728, AT3G43280, AT3G43290, AT3G43583,
AT3G44950, AT3G45310, AT3G45880, AT3G45965, AT3G46050, AT3G47800, AT3G48460, AT3G48490, AT3G48550, AT3G49230, AT3G49830, AT3G50682, AT3G53170, AT3G53600, AT3G54360, AT3G54363, AT3G54366, AT3G54630, AT3G55680, AT3G56510, AT3G56740, AT3G57470, AT3G57540, AT3G57570, AT3G59052,
AT3G59068, AT3G60410, AT3G60647, AT3G60650, AT3G60730, AT3G60760, AT3G60805, AT3G60810, AT3G60897, AT3G60980, AT3G61010, AT3G61200, AT3G62710, AT4G01400, AT4G01410, AT4G02370, AT4G02655, AT4G02820, AT4G03460, AT4G04760, AT4G05340, AT4G05460, AT4G07950, AT4G07965, AT4G08691,
AT4G09560, AT4G09587, AT4G09649, AT4G10030, AT4G10130, AT4G10140, AT4G10270, AT4G10740, AT4G11270, AT4G12240, AT4G12650, AT4G13110, AT4G14320, AT4G14330, AT4G16140, AT4G16970, AT4G16980, AT4G17260, AT4G18030, AT4G19410, AT4G20030, AT4G20080, AT4G20210, AT4G20220, AT4G20840,
AT4G21740, AT4G22350, AT4G22360, AT4G22380, AT4G22580, AT4G24170, AT4G26040, AT4G27720, AT4G28405, AT4G28410, AT4G29390, AT4G29400, AT4G29640, AT4G30780, AT4G30825, AT4G31030, AT4G31875, AT4G34412, AT4G34415, AT4G35025, AT4G35030, AT4G36010, AT4G36105, AT4G36510, AT4G38260,
AT4G38401, AT4G38405, AT4G38410, AT4G38560, AT4G38810, AT4G39345, AT4G39580, AT4G39753, AT4G39795, AT4G39952, AT5G01170, AT5G01595, AT5G01740, AT5G01970, AT5G02280, AT5G02450, AT5G02870, AT5G02960, AT5G03030, AT5G03660, AT5G03990, AT5G04160, AT5G05190, AT5G05240, AT5G06700,
AT5G06810, AT5G07135, AT5G07140, AT5G08315, AT5G08320, AT5G09560, AT5G10340, AT5G11325, AT5G11720, AT5G11850, AT5G11900, AT5G13030, AT5G14011, AT5G14440, AT5G14450, AT5G14540, AT5G15400, AT5G15581, AT5G16210, AT5G16235, AT5G17570, AT5G17830, AT5G18850, AT5G19540, AT5G20225,
AT5G20370, AT5G20580, AT5G21080, AT5G21090, AT5G23520, AT5G23950, AT5G24165, AT5G24570, AT5G27990, AT5G28660, AT5G34829, AT5G35830, AT5G36900, AT5G37480, AT5G38155, AT5G38720, AT5G38730, AT5G39410, AT5G39940, AT5G40540, AT5G41850, AT5G43245, AT5G44230, AT5G45700, AT5G46600,
AT5G47290, AT5G47300, AT5G47690, AT5G49110, AT5G49138, AT5G50020, AT5G50423, AT5G50860, AT5G51900, AT5G54210, AT5G54830, AT5G54850, AT5G54855, AT5G54970, AT5G55580, AT5G55855, AT5G56730, AT5G56940, AT5G57300, AT5G57310, AT5G58450, AT5G60680, AT5G61290, AT5G62060, AT5G63370,
AT5G63690, AT5G64320, AT5G65205, AT5G65207, AT5G66060, AT5G66840, AT5G67020, AT5G67455, ATB' GAMMA, ATGSTF13, ATL43, ATMAP4K ALPHA1, ATPD, ATPUP13, ATRER1C1, ATX1, ATZW10, AUF2, AXS2, BAM6, BGLU3, BGLU42, BON2, BSK10, BSK7,
BSK9, BT3, bZIP16, CAK4, CAT5, CCP2, CEL5, CESA1, CIP7, CIPK18, CKA3, ckl4, COL4, COR47, COX17, CPB, cPT4, CRK32, CRK42, CRR21, CSI1, CYP71B10, CYP96A5, DDB2, DGR2,
DHAR3, DHS1, DIC3, DPA4, DRH1, E2F3, EC1.4, EMB1789, EMB2219, EMB2730, emb2742, EMB2770, EMB3135, EMB3143, EML3, ENODL16, ERF11, ERF53, EULS3, EXLA2, EXO84B, EYE, FBW2, FHIT, FIP1,
FLA16, FOLT1, FRI, FRS2, FU, GalAK, GATL2, GDI1, GDU6, GH3.1, GH9B8, GIK, GLIP6, GolS3, GOS12, GRX480, GSTU6, GT2, GTE7, GulLO1, HAL3A, HIT3, HKL3, HL, HPL1,
HPR3, HSFA3, HVA22D, HVA22E, ICK1, IQD25, J3, KEA2, KNAT3, LAF1, LARP6a, LEA14, LEA4-5, LHCB6, LPP2, LRS1, LSH2, LTI30, LTI78, MAPKKK14, MAPR4, MC1, MCT2, MES6, MGT4,
MGT7, MIR777, MORF1, MORF3, MRPL11, MS5, MSR2, MTHFR2, MTM2, MTO1, MTO3, MUR3, MYB12, MYBC1, NBP35, NCRK, NDF5, NEK1, NEK3, NF-YC7, NG1, NIMIN-2, NodGS, NP3, NRAMP2,
NS1, NUDT6, NUDX19, NUDX26, OEP7, OFP12, OMR1, OPR2, OTP43, OVA5, OXA1, OZS1, PAO3, PAO5, PAP25, PDC3, PDE312, PERK4, PFK5, PGPS2, Phox4, PHS1, PI4K GAMMA 1, PLA-I{beta]2, PLP3a,
PLP3b, PMM, POLA3, POM1, PP2-A1, PRA1.F4, PRA1.G1, PRF5, PRHA, PRK5, PRP4, PSAH-1, PSB27, PTP1, PTR1, PYL13, PYL7, QUA1, QWRF9, RAB18, RABA2c, RABH1a, RACK1C_AT, RAD51C, RAS1,
RBL3, RECQ4A, RECQL2, RHA3A, RHS12, RIBA2, RKP, RLK902, ROC3, ROF1, RR10, RS2Z32, SARA1A, SAUR26, SGT1B, SHN2, SHV2, SK13, sks15, sks5, SLK1, SNRK2.1, SOL1, SPDS3, SPHK2,
SPPL4, SQE6, SYNC3, SYP61, TAP38, TAR1, TBL2, TBL23, TBL43, Tic20-I, TLP-3, TOM3, TOP3A, TOR, TPR3, TPR7, TRM10, TRXF1, TUA6, U2.2, U2AF35B, UBP7, UDG4, UGT85A5, UMAMIT43-psi,
UPL2, UVI4, VAB1, WIP3, WOX13, WRKY26, WRKY58, WVD2, XIB, XT1, XT2, XTH8, XXT4, YY1
